SYP1
Saccharomyces cerevisiae, YeastEnrichr library PPI Hubs BioGRID 2018

Set type: interaction partners of the named gene

Genes (52):
AIM4, BNI1, CCR4, CDC10, CDC11, CDC12, CLB2, CMK2, CSE4, DHH1, DNF1, DSN1, EDE1, ENT2, FKS1, FLC1, FLC2, FPK1, GPA2, HEK2, HNM1, ISW1, LAS17, LSB3, MID2,
MRPL9, MYO5, PDR12, PKC1, PRK1, PRM9, PSH1, PST2, PUF2, RPF2, SAP185, SFK1, SHS1, SLA1, SNC1, SSB2, SYP1, TAF13, TMA46, UBC, URN1, VAM6, VRP1, WSC2, YAP1802,
YGR130C, YSC84
